# necroptotic signaling pathway

Organism: Rattus norvegicus
Source: Gene Ontology annotations
Aspect: biological process
Evidence codes: IBA biological aspect of ancestor; IEA electronic annotation; ISO sequence orthology; ISS sequence or structural similarity

The series of molecular signals which triggers the necroptotic death of a cell. The pathway starts with reception of a signal, is characterized by activation of receptor-interacting serine/threonine-protein kinase 1 and/or 3 (RIPK1/3, also called RIP1/3), and ends when the execution phase of necroptosis is triggered.

Genes annotated directly (9):
- Fadd (Fas associated via death domain): involved in, IEA; ISO
- Fas (Fas cell surface death receptor): acts upstream of or within, ISO | involved in, IBA; ISO
- Faslg (Fas ligand): involved in, IEA; ISO
- Mlkl (mixed lineage kinase domain like pseudokinase): involved in, IBA; IEA; ISO
- Ripk1 (receptor interacting serine/threonine kinase 1): involved in, ISS; IBA; IEA; ISO
- Ripk3 (receptor-interacting serine-threonine kinase 3): involved in, ISO
- Tlr3 (toll-like receptor 3): involved in, ISO
- Tnf (tumor necrosis factor): acts upstream of or within, ISO | involved in, ISS; IEA; ISO
- Zbp1 (Z-DNA binding protein 1): involved in, ISS; ISO

Identifier: GO:0097527
Synonyms: necroptosis signaling pathway; necroptotic signal transduction
Parent terms: is a signal transduction; part of necroptotic process
